GOBP_PROTEIN_O_LINKED_GLYCOSYLATION_VIA_GLUCOSE
Homo sapiens, MSigDB 2026.2.Hs, GO biological process

protein O-linked glycosylation via glucose

Exact source: GO:0180059

Members (6):
GXYLT1, GXYLT2, POGLUT1, POGLUT2, POGLUT3, XXYLT1
